oligosaccharyltransferase complex
Arabidopsis thaliana, Gene Ontology annotations

A protein complex that is found in the endoplasmic reticulum membrane of eukaryotes and transfers lipid-linked oligosaccharide precursor to asparagine residues on nascent proteins. The complex includes at least eight non-identical subunits. Different forms of the complex containing distinct subunits have been detected in mammals.

Identifier: GO:0008250
Synonyms: oligosaccharyl transferase complex; OST complex
Parent terms: is a membrane protein complex; is a endoplasmic reticulum protein-containing complex; is a transferase complex; part of endoplasmic reticulum membrane
Aspect: cellular component
Evidence codes: IBA biological aspect of ancestor; IEA electronic annotation; IPI physical interaction; ISS sequence or structural similarity

Genes annotated directly (4):
- AT1G61790 (Oligosaccharyltransferase complex/magnesium transporter family protein): part of, IPI with AT5G02502, STT3A PMID:23493405; IBA
- AT2G19340 (Oligosaccharyltransferase complex/magnesium transporter family protein): part of, IEA
- AT4G29735 (uncharacterized protein): part of, IEA
- DGL1 (dolichyl-diphosphooligosaccharide-protein glycosyltransferase 48kDa subunit family protein): part of, IBA; ISS PMID:15860005

Genes annotated directly: part of, IBA (5):
- STT3A (staurosporin and temperature sensitive 3-like A)
- AT1G76400 (Ribophorin I)
- AT2G01720 (Ribophorin I)
- AT1G11560 (Oligosaccharyltransferase complex/magnesium transporter family protein)
- STT3B (staurosporin and temperature sensitive 3-like b)

Genes annotated directly: part of, IEA; IBA (4):
AT4G29870, ATDAD1, DAD2, HAP6
